autosomal recessive cerebellar ataxia with late-onset spasticity
Homo sapiens, GenCC gene-disease validity submissions

Identifier: MONDO:0018129

Genes (1):
- GBA2 (glucosylceramidase beta 2): supportive (autosomal recessive, Orphanet) PMID:23332917
